GO term: biological_process (part 2 of 2)
Species: Nakaseomyces glabratus CBS 138
Database: Gene Ontology annotations
Description: A biological process is the execution of a genetically-encoded biological module or program. It consists of all the steps required to achieve the specific biological objective of the module. A biological process is accomplished by a particular set of molecular functions carried out by specific gene products (or macromolecular complexes), often in a highly regulated manner and in a particular temporal sequence.
Identifier: GO:0008150
Synonyms: biological process; physiological process
Child terms with annotated genes: cellular process (2334); reproductive process (86); multicellular organismal process (2); developmental process (25); growth (4); homeostatic process (56); biological process involved in interspecies interaction between organisms (35); response to stimulus (355); localization (465); biological process involved in intraspecies interaction between organisms (11); biological regulation (492); detoxification (26)
Aspect: biological process
Further genes annotated only to more specific terms: 2554
Evidence codes: ND no data

Genes annotated directly: involved in, ND, continued:
CAGL0I06875g, CAGL0I06919g, CAGL0I06941g, CAGL0I06963g, CAGL0I07073g, CAGL0I07139g, CAGL0I07205g, CAGL0I07315g, CAGL0I07425g, CAGL0I07469g, CAGL0I07491g, CAGL0I07535g, CAGL0I07546r, CAGL0I07601g, CAGL0I07623g, CAGL0I07689g, CAGL0I07711g, CAGL0I07777g, CAGL0I07821g, CAGL0I07837g, CAGL0I07865g, CAGL0I07887g, CAGL0I07931g, CAGL0I07953g, CAGL0I07969g,
CAGL0I07997g, CAGL0I08085g, CAGL0I08107g, CAGL0I08151g, CAGL0I08305g, CAGL0I08327g, CAGL0I08415g, CAGL0I08437g, CAGL0I08503g, CAGL0I08547g, CAGL0I08591g, CAGL0I08635g, CAGL0I08701g, CAGL0I08767g, CAGL0I08811g, CAGL0I08855g, CAGL0I08877g, CAGL0I08943g, CAGL0I08965g, CAGL0I09009g, CAGL0I09042g, CAGL0I09130g, CAGL0I09174g, CAGL0I09196g, CAGL0I09262g,
CAGL0I09306g, CAGL0I09328g, CAGL0I09350g, CAGL0I09372g, CAGL0I09394g, CAGL0I09416g, CAGL0I09438g, CAGL0I09460g, CAGL0I09482g, CAGL0I09526g, CAGL0I09658g, CAGL0I09680g, CAGL0I09768g, CAGL0I09790g, CAGL0I09834g, CAGL0I09856g, CAGL0I09900g, CAGL0I09922g, CAGL0I09966g, CAGL0I09988g, CAGL0I10010g, CAGL0I10054g, CAGL0I10125g, CAGL0I10224g, CAGL0I10296g,
CAGL0I10428g, CAGL0I10472g, CAGL0I10516g, CAGL0I10538g, CAGL0I10560g, CAGL0I10582g, CAGL0I10604g, CAGL0I10626g, CAGL0I10725g, CAGL0I10747g, CAGL0I10813g, CAGL0I10835g, CAGL0I10901g, CAGL0I10967g, CAGL0I11000g, CAGL0J00132g, CAGL0J00165g, CAGL0J00187g, CAGL0J00209g, CAGL0J00253g, CAGL0J00297g, CAGL0J00341g, CAGL0J00385g, CAGL0J00473g, CAGL0J00759g,
CAGL0J00781g, CAGL0J00803g, CAGL0J00825g, CAGL0J00913g, CAGL0J00935g, CAGL0J00957g, CAGL0J00968g, CAGL0J01023g, CAGL0J01045g, CAGL0J01111g, CAGL0J01155g, CAGL0J01221g, CAGL0J01309g, CAGL0J01331g, CAGL0J01397g, CAGL0J01419g, CAGL0J01463g, CAGL0J01485g, CAGL0J01529g, CAGL0J01699g, CAGL0J01727g, CAGL0J01774g, CAGL0J01800g, CAGL0J01914g, CAGL0J01936g,
CAGL0J01958g, CAGL0J01994r, CAGL0J02024g, CAGL0J02046g, CAGL0J02068g, CAGL0J02090g, CAGL0J02112g, CAGL0J02128g, CAGL0J02134g, CAGL0J02156g, CAGL0J02222g, CAGL0J02266g, CAGL0J02310g, CAGL0J02332g, CAGL0J02376g, CAGL0J02398g, CAGL0J02442g, CAGL0J02486g, CAGL0J02530g, CAGL0J02552g, CAGL0J02640g, CAGL0J02706g, CAGL0J02728g, CAGL0J02750g, CAGL0J02794g,
CAGL0J02860g, CAGL0J02904g, CAGL0J02992g, CAGL0J03014g, CAGL0J03080g, CAGL0J03102g, CAGL0J03190g, CAGL0J03245g, CAGL0J03278g, CAGL0J03300g, CAGL0J03344g, CAGL0J03476g, CAGL0J03564g, CAGL0J03630g, CAGL0J03740g, CAGL0J03806g, CAGL0J03883r, CAGL0J03916g, CAGL0J03938g, CAGL0J03960g, CAGL0J03982g, CAGL0J04004g, CAGL0J04026g, CAGL0J04048g, CAGL0J04136g,
CAGL0J04180g, CAGL0J04334g, CAGL0J04466g, CAGL0J04510g, CAGL0J04532g, CAGL0J04620g, CAGL0J04708g, CAGL0J04752g, CAGL0J04774g, CAGL0J04796g, CAGL0J04862g, CAGL0J04884g, CAGL0J04950g, CAGL0J05104g, CAGL0J05214g, CAGL0J05280g, CAGL0J05302g, CAGL0J05324g, CAGL0J05368g, CAGL0J05390g, CAGL0J05412g, CAGL0J05434g, CAGL0J05456g, CAGL0J05566g, CAGL0J05588g,
CAGL0J05720g, CAGL0J05764g, CAGL0J05786g, CAGL0J05808g, CAGL0J05830g, CAGL0J05852g, CAGL0J05874g, CAGL0J05896g, CAGL0J05918g, CAGL0J05962g, CAGL0J06050g, CAGL0J06088g, CAGL0J06094g, CAGL0J06116g, CAGL0J06138g, CAGL0J06160g, CAGL0J06204g, CAGL0J06248g, CAGL0J06270g, CAGL0J06292g, CAGL0J06314g, CAGL0J06358g, CAGL0J06374g, CAGL0J06380g, CAGL0J06468g,
CAGL0J06490g, CAGL0J06556g, CAGL0J06578g, CAGL0J06622g, CAGL0J06666g, CAGL0J06688g, CAGL0J06710g, CAGL0J06732g, CAGL0J06754g, CAGL0J06820g, CAGL0J06864g, CAGL0J06908g, CAGL0J06930g, CAGL0J06974g, CAGL0J07018g, CAGL0J07084g, CAGL0J07128g, CAGL0J07282g, CAGL0J07326g, CAGL0J07348g, CAGL0J07480g, CAGL0J07502g, CAGL0J07590g, CAGL0J07700g, CAGL0J07722g,
CAGL0J07832g, CAGL0J07876g, CAGL0J07898g, CAGL0J07942g, CAGL0J07953r, CAGL0J07964g, CAGL0J07980g, CAGL0J07986g, CAGL0J08052g, CAGL0J08074g, CAGL0J08140g, CAGL0J08228g, CAGL0J08272g, CAGL0J08349g, CAGL0J08393g, CAGL0J08437g, CAGL0J08459g, CAGL0J08547g, CAGL0J08569g, CAGL0J08613g, CAGL0J08635g, CAGL0J08679g, CAGL0J08756g, CAGL0J08778g, CAGL0J08844g,
CAGL0J08866g, CAGL0J08932g, CAGL0J09042g, CAGL0J09130g, CAGL0J09152g, CAGL0J09174g, CAGL0J09196g, CAGL0J09262g, CAGL0J09284g, CAGL0J09372g, CAGL0J09394g, CAGL0J09416g, CAGL0J09482g, CAGL0J09636g, CAGL0J09702g, CAGL0J09724g, CAGL0J09790g, CAGL0J09834g, CAGL0J09856g, CAGL0J09922g, CAGL0J10010g, CAGL0J10054g, CAGL0J10076g, CAGL0J10098g, CAGL0J10179g,
CAGL0J10252g, CAGL0J10318g, CAGL0J10340g, CAGL0J10362g, CAGL0J10406g, CAGL0J10538g, CAGL0J10560g, CAGL0J10582g, CAGL0J10604g, CAGL0J10626g, CAGL0J10670g, CAGL0J10692g, CAGL0J10714g, CAGL0J10780g, CAGL0J10912g, CAGL0J10978g, CAGL0J11000g, CAGL0J11022g, CAGL0J11044g, CAGL0J11066g, CAGL0J11088g, CAGL0J11110g, CAGL0J11132g, CAGL0J11154g, CAGL0J11176g,
CAGL0J11264g, CAGL0J11374g, CAGL0J11418g, CAGL0J11462g, CAGL0J11528g, CAGL0J11550g, CAGL0J11616g, CAGL0J11682g, CAGL0J11704g, CAGL0J11814g, CAGL0J11836g, CAGL0J11847r, CAGL0J11880g, CAGL0J12067g, CAGL0K00121g, CAGL0K00231g, CAGL0K00253g, CAGL0K00275g, CAGL0K00297g, CAGL0K00308r, CAGL0K00341g, CAGL0K00385g, CAGL0K00407g, CAGL0K00429g, CAGL0K00451g,
CAGL0K00473g, CAGL0K00495g, CAGL0K00517g, CAGL0K00583g, CAGL0K00627g, CAGL0K00649g, CAGL0K00737g, CAGL0K00781g, CAGL0K00891g, CAGL0K00935g, CAGL0K00957g, CAGL0K00979g, CAGL0K01001g, CAGL0K01023g, CAGL0K01089g, CAGL0K01155g, CAGL0K01243g, CAGL0K01265g, CAGL0K01353g, CAGL0K01419g, CAGL0K01441g, CAGL0K01551g, CAGL0K01573g, CAGL0K01639g, CAGL0K01771g,
CAGL0K01793g, CAGL0K01859g, CAGL0K01881g, CAGL0K01903g, CAGL0K01947g, CAGL0K01961r, CAGL0K02013g, CAGL0K02035g, CAGL0K02090r, CAGL0K02101g, CAGL0K02145g, CAGL0K02189g, CAGL0K02211g, CAGL0K02233g, CAGL0K02277g, CAGL0K02409g, CAGL0K02453g, CAGL0K02519g, CAGL0K02563g, CAGL0K02629g, CAGL0K02695g, CAGL0K02739g, CAGL0K02849g, CAGL0K02893g, CAGL0K02937g,
CAGL0K02959g, CAGL0K02981g, CAGL0K03025g, CAGL0K03047g, CAGL0K03069g, CAGL0K03091g, CAGL0K03113g, CAGL0K03179g, CAGL0K03245g, CAGL0K03355g, CAGL0K03459g, CAGL0K03597g, CAGL0K03619g, CAGL0K03641g, CAGL0K03663g, CAGL0K03685g, CAGL0K03707g, CAGL0K03751g, CAGL0K03795g, CAGL0K03839g, CAGL0K03861g, CAGL0K03883g, CAGL0K03905g, CAGL0K03927g, CAGL0K03949g,
CAGL0K03971g, CAGL0K03982r, CAGL0K03993g, CAGL0K04015g, CAGL0K04059g, CAGL0K04103g, CAGL0K04125g, CAGL0K04147g, CAGL0K04191g, CAGL0K04213g, CAGL0K04323g, CAGL0K04345g, CAGL0K04433g, CAGL0K04455g, CAGL0K04466r, CAGL0K04521g, CAGL0K04598r, CAGL0K04631g, CAGL0K04653g, CAGL0K04675g, CAGL0K04697g, CAGL0K04708g, CAGL0K04719g, CAGL0K04785g, CAGL0K04807g,
CAGL0K04829g, CAGL0K04873g, CAGL0K04895g, CAGL0K04939g, CAGL0K05005g, CAGL0K05063r, CAGL0K05247g, CAGL0K05269g, CAGL0K05313g, CAGL0K05335g, CAGL0K05390g, CAGL0K05401g, CAGL0K05423g, CAGL0K05489g, CAGL0K05511g, CAGL0K05533g, CAGL0K05599g, CAGL0K05687g, CAGL0K05753g, CAGL0K05775g, CAGL0K05819g, CAGL0K05995g, CAGL0K06033g, CAGL0K06083g, CAGL0K06105g,
CAGL0K06127g, CAGL0K06237g, CAGL0K06303g, CAGL0K06347g, CAGL0K06380g, CAGL0K06413g, CAGL0K06435g, CAGL0K06457g, CAGL0K06523g, CAGL0K06545g, CAGL0K06633g, CAGL0K06655g, CAGL0K06721g, CAGL0K06765g, CAGL0K06809g, CAGL0K06831g, CAGL0K06853g, CAGL0K06897g, CAGL0K07007g, CAGL0K07029g, CAGL0K07051g, CAGL0K07111g, CAGL0K07139g, CAGL0K07161g, CAGL0K07175r,
CAGL0K07183g, CAGL0K07205g, CAGL0K07271g, CAGL0K07293g, CAGL0K07315g, CAGL0K07337g, CAGL0K07348g, CAGL0K07381g, CAGL0K07436g, CAGL0K07502g, CAGL0K07612g, CAGL0K07678g, CAGL0K07744g, CAGL0K07854g, CAGL0K07876g, CAGL0K07898g, CAGL0K07920g, CAGL0K07986g, CAGL0K08008g, CAGL0K08030g, CAGL0K08036r, CAGL0K08041r, CAGL0K08046r, CAGL0K08052g, CAGL0K08118g,
CAGL0K08162g, CAGL0K08206g, CAGL0K08250g, CAGL0K08272g, CAGL0K08338g, CAGL0K08404g, CAGL0K08426g, CAGL0K08470g, CAGL0K08492g, CAGL0K08646g, CAGL0K08690g, CAGL0K08734g, CAGL0K08822g, CAGL0K08844g, CAGL0K08866g, CAGL0K08910g, CAGL0K08976g, CAGL0K08998g, CAGL0K09020g, CAGL0K09042g, CAGL0K09064g, CAGL0K09108g, CAGL0K09130g, CAGL0K09152g, CAGL0K09218g,
CAGL0K09240g, CAGL0K09262g, CAGL0K09284g, CAGL0K09306g, CAGL0K09350g, CAGL0K09372g, CAGL0K09394g, CAGL0K09438g, CAGL0K09460g, CAGL0K09482g, CAGL0K09504g, CAGL0K09526g, CAGL0K09548g, CAGL0K09680g, CAGL0K09702g, CAGL0K09768g, CAGL0K09812g, CAGL0K09823g, CAGL0K09834g, CAGL0K09856g, CAGL0K09878g, CAGL0K09988g, CAGL0K10010g, CAGL0K10032g, CAGL0K10098g,
CAGL0K10120g, CAGL0K10142g, CAGL0K10186g, CAGL0K10208g, CAGL0K10230g, CAGL0K10274g, CAGL0K10296g, CAGL0K10406g, CAGL0K10428g, CAGL0K10472g, CAGL0K10516g, CAGL0K10582g, CAGL0K10626g, CAGL0K10648g, CAGL0K10692g, CAGL0K10714g, CAGL0K10758g, CAGL0K10802r, CAGL0K10824g, CAGL0K10879g, CAGL0K10890g, CAGL0K10898r, CAGL0K10912g, CAGL0K10934g, CAGL0K10956g,
CAGL0K11000g, CAGL0K11066g, CAGL0K11110g, CAGL0K11132g, CAGL0K11198g, CAGL0K11319g, CAGL0K11341g, CAGL0K11363g, CAGL0K11374g, CAGL0K11484g, CAGL0K11572g, CAGL0K11638g, CAGL0K11660g, CAGL0K11682g, CAGL0K11770g, CAGL0K11792g, CAGL0K11814g, CAGL0K11880g, CAGL0K11946g, CAGL0K11968g, CAGL0K12067r, CAGL0K12078g, CAGL0K12122g, CAGL0K12166g, CAGL0K12188g,
CAGL0K12210g, CAGL0K12254g, CAGL0K12298g, CAGL0K12320g, CAGL0K12342g, CAGL0K12364g, CAGL0K12386g, CAGL0K12408g, CAGL0K12474g, CAGL0K12518g, CAGL0K12584g, CAGL0K12672g, CAGL0K12760g, CAGL0K12782g, CAGL0K12804g, CAGL0K12870g, CAGL0K12914g, CAGL0K12936g, CAGL0K12958g, CAGL0L00157g, CAGL0L00205g, CAGL0L00227g, CAGL0L00297g, CAGL0L00473g, CAGL0L00517g,
CAGL0L00539g, CAGL0L00627g, CAGL0L00737g, CAGL0L00803g, CAGL0L00825g, CAGL0L00847g, CAGL0L00957g, CAGL0L01023g, CAGL0L01045g, CAGL0L01067g, CAGL0L01111g, CAGL0L01221g, CAGL0L01353g, CAGL0L01419g, CAGL0L01463g, CAGL0L01485g, CAGL0L01507g, CAGL0L01529g, CAGL0L01551g, CAGL0L01573g, CAGL0L01683g, CAGL0L01705g, CAGL0L01793g, CAGL0L01831g, CAGL0L01881g,
CAGL0L01892r, CAGL0L01969g, CAGL0L01991g, CAGL0L02013g, CAGL0L02079g, CAGL0L02167g, CAGL0L02189g, CAGL0L02233g, CAGL0L02255g, CAGL0L02343g, CAGL0L02409g, CAGL0L02431g, CAGL0L02453g, CAGL0L02541g, CAGL0L02563g, CAGL0L02585g, CAGL0L02695g, CAGL0L02717g, CAGL0L02783g, CAGL0L02871g, CAGL0L02893g, CAGL0L02959g, CAGL0L02981g, CAGL0L03047g, CAGL0L03113g,
CAGL0L03201g, CAGL0L03223g, CAGL0L03245g, CAGL0L03289g, CAGL0L03333g, CAGL0L03355g, CAGL0L03388g, CAGL0L03542g, CAGL0L03564g, CAGL0L03608g, CAGL0L03652g, CAGL0L03685r, CAGL0L03718g, CAGL0L03762g, CAGL0L03784g, CAGL0L03806g, CAGL0L03828g, CAGL0L03846g, CAGL0L03894g, CAGL0L03916g, CAGL0L03938g, CAGL0L03960g, CAGL0L04048g, CAGL0L04158g, CAGL0L04202g,
CAGL0L04334g, CAGL0L04350g, CAGL0L04466g, CAGL0L04488g, CAGL0L04554g, CAGL0L04598g, CAGL0L04642g, CAGL0L04686g, CAGL0L04708g, CAGL0L04730g, CAGL0L04752g, CAGL0L04796g, CAGL0L04818g, CAGL0L04832g, CAGL0L04836g, CAGL0L04862g, CAGL0L04994g, CAGL0L05016g, CAGL0L05038g, CAGL0L05060g, CAGL0L05082g, CAGL0L05148g, CAGL0L05170g, CAGL0L05192g, CAGL0L05258g,
CAGL0L05280g, CAGL0L05302g, CAGL0L05324g, CAGL0L05346g, CAGL0L05500g, CAGL0L05522g, CAGL0L05566g, CAGL0L05610g, CAGL0L05698g, CAGL0L05720g, CAGL0L05786g, CAGL0L05830g, CAGL0L05874g, CAGL0L05896g, CAGL0L05918g, CAGL0L05940g, CAGL0L05962g, CAGL0L05984g, CAGL0L06028g, CAGL0L06050g, CAGL0L06072g, CAGL0L06116g, CAGL0L06160g, CAGL0L06226g, CAGL0L06248g,
CAGL0L06292g, CAGL0L06314g, CAGL0L06336g, CAGL0L06358g, CAGL0L06374g, CAGL0L06424g, CAGL0L06446g, CAGL0L06468g, CAGL0L06490g, CAGL0L06512g, CAGL0L06644g, CAGL0L06688g, CAGL0L06710g, CAGL0L06864g, CAGL0L06930g, CAGL0L06974g, CAGL0L06996g, CAGL0L07018g, CAGL0L07040g, CAGL0L07084g, CAGL0L07095r, CAGL0L07106g, CAGL0L07194g, CAGL0L07238g, CAGL0L07260g,
CAGL0L07282g, CAGL0L07370g, CAGL0L07392g, CAGL0L07414g, CAGL0L07458g, CAGL0L07480g, CAGL0L07546g, CAGL0L07568g, CAGL0L07590g, CAGL0L07634g, CAGL0L07766g, CAGL0L07832g, CAGL0L07898g, CAGL0L07920g, CAGL0L07942g, CAGL0L07953g, CAGL0L07986g, CAGL0L08044r, CAGL0L08074g, CAGL0L08103r, CAGL0L08140g, CAGL0L08162g, CAGL0L08206g, CAGL0L08272g, CAGL0L08294g,
CAGL0L08316g, CAGL0L08382g, CAGL0L08448g, CAGL0L08481g, CAGL0L08492g, CAGL0L08536g, CAGL0L08547g, CAGL0L08602g, CAGL0L08624g, CAGL0L08712g, CAGL0L08756g, CAGL0L08778g, CAGL0L08800g, CAGL0L08822g, CAGL0L08866g, CAGL0L08888g, CAGL0L08910g, CAGL0L08954g, CAGL0L08976g, CAGL0L09086g, CAGL0L09185g, CAGL0L09229g, CAGL0L09251g, CAGL0L09361g, CAGL0L09372g,
CAGL0L09449g, CAGL0L09537g, CAGL0L09625g, CAGL0L09647g, CAGL0L09669g, CAGL0L09735g, CAGL0L09757g, CAGL0L09779g, CAGL0L09845g, CAGL0L09911g, CAGL0L09933g, CAGL0L09999g, CAGL0L10015g, CAGL0L10021g, CAGL0L10043g, CAGL0L10092g, CAGL0L10164g, CAGL0L10186g, CAGL0L10208g, CAGL0L10318g, CAGL0L10340g, CAGL0L10362g, CAGL0L10384g, CAGL0L10428g, CAGL0L10494g,
CAGL0L10626g, CAGL0L10670g, CAGL0L10736g, CAGL0L10846g, CAGL0L10879r, CAGL0L10890g, CAGL0L10989r, CAGL0L11044g, CAGL0L11066g, CAGL0L11088g, CAGL0L11132g, CAGL0L11264g, CAGL0L11286g, CAGL0L11308g, CAGL0L11418g, CAGL0L11572g, CAGL0L11594g, CAGL0L11616g, CAGL0L11704g, CAGL0L11748g, CAGL0L11836g, CAGL0L11946g, CAGL0L11990g, CAGL0L12012g, CAGL0L12034g,
CAGL0L12078g, CAGL0L12122g, CAGL0L12166g, CAGL0L12210g, CAGL0L12232g, CAGL0L12320g, CAGL0L12408g, CAGL0L12452g, CAGL0L12496g, CAGL0L12518g, CAGL0L12540g, CAGL0L12562g, CAGL0L12584g, CAGL0L12628g, CAGL0L12672g, CAGL0L12716g, CAGL0L12804g, CAGL0L12826g, CAGL0L12848g, CAGL0L12870g, CAGL0L12892g, CAGL0L12914g, CAGL0L12936g, CAGL0L13002g, CAGL0L13024g,
CAGL0L13046g, CAGL0L13134g, CAGL0L13156g, CAGL0L13178g, CAGL0L13222g, CAGL0L13244g, CAGL0L13288g, CAGL0M00198g, CAGL0M00264g, CAGL0M00308g, CAGL0M00374g, CAGL0M00396g, CAGL0M00418g, CAGL0M00440g, CAGL0M00462g, CAGL0M00550g, CAGL0M00572g, CAGL0M00616g, CAGL0M00704g, CAGL0M00726g, CAGL0M00792g, CAGL0M00836g, CAGL0M00874g, CAGL0M00902g, CAGL0M00924g,
CAGL0M00946g, CAGL0M00968g, CAGL0M00990g, CAGL0M01056g, CAGL0M01122g, CAGL0M01232g, CAGL0M01276g, CAGL0M01320g, CAGL0M01386g, CAGL0M01408g, CAGL0M01430g, CAGL0M01452g, CAGL0M01474g, CAGL0M01562g, CAGL0M01606g, CAGL0M01694g, CAGL0M01782g, CAGL0M01804g, CAGL0M01848g, CAGL0M01870g, CAGL0M01892g, CAGL0M01914g, CAGL0M01980g, CAGL0M02013g, CAGL0M02057g,
CAGL0M02101g, CAGL0M02123g, CAGL0M02167g, CAGL0M02255g, CAGL0M02277g, CAGL0M02321g, CAGL0M02365g, CAGL0M02409g, CAGL0M02453g, CAGL0M02541g, CAGL0M02563g, CAGL0M02607g, CAGL0M02640r, CAGL0M02673g, CAGL0M02717g, CAGL0M02805g, CAGL0M02871g, CAGL0M02893g, CAGL0M02915g, CAGL0M02937g, CAGL0M02959g, CAGL0M03047g, CAGL0M03069g, CAGL0M03113g, CAGL0M03135g,
CAGL0M03157g, CAGL0M03179g, CAGL0M03223g, CAGL0M03245g, CAGL0M03289g, CAGL0M03311g, CAGL0M03333g, CAGL0M03355g, CAGL0M03366g, CAGL0M03421g, CAGL0M03465g, CAGL0M03564r, CAGL0M03641g, CAGL0M03663g, CAGL0M03685g, CAGL0M03707g, CAGL0M03773g, CAGL0M03795g, CAGL0M03817g, CAGL0M03839g, CAGL0M03905g, CAGL0M03927g, CAGL0M03949g, CAGL0M03971g, CAGL0M04015g,
CAGL0M04059g, CAGL0M04125g, CAGL0M04213g, CAGL0M04257g, CAGL0M04279g, CAGL0M04345g, CAGL0M04367g, CAGL0M04411g, CAGL0M04455g, CAGL0M04477g, CAGL0M04521g, CAGL0M04543g, CAGL0M04587g, CAGL0M04620g, CAGL0M04653g, CAGL0M04675g, CAGL0M04697g, CAGL0M04719g, CAGL0M04741g, CAGL0M04763g, CAGL0M04851g, CAGL0M04873g, CAGL0M04895g, CAGL0M04917g, CAGL0M04939g,
CAGL0M04983g, CAGL0M05115g, CAGL0M05137g, CAGL0M05181g, CAGL0M05225g, CAGL0M05269g, CAGL0M05291g, CAGL0M05313g, CAGL0M05335g, CAGL0M05379g, CAGL0M05401g, CAGL0M05445g, CAGL0M05467g, CAGL0M05577g, CAGL0M05593g, CAGL0M05599g, CAGL0M05665g, CAGL0M05687g, CAGL0M05753g, CAGL0M05819g, CAGL0M05871r, CAGL0M05878r, CAGL0M05929g, CAGL0M05951g, CAGL0M05973g,
CAGL0M05995g, CAGL0M06017g, CAGL0M06127g, CAGL0M06149g, CAGL0M06171g, CAGL0M06193g, CAGL0M06215g, CAGL0M06237g, CAGL0M06259g, CAGL0M06325g, CAGL0M06391g, CAGL0M06435g, CAGL0M06457g, CAGL0M06479g, CAGL0M06545g, CAGL0M06567g, CAGL0M06589g, CAGL0M06611g, CAGL0M06633g, CAGL0M06699g, CAGL0M06853g, CAGL0M06882r, CAGL0M06889r, CAGL0M06897g, CAGL0M06919g,
CAGL0M06985g, CAGL0M07001g, CAGL0M07007g, CAGL0M07029g, CAGL0M07073g, CAGL0M07117g, CAGL0M07139g, CAGL0M07183g, CAGL0M07205g, CAGL0M07227g, CAGL0M07315g, CAGL0M07337g, CAGL0M07447g, CAGL0M07491g, CAGL0M07568g, CAGL0M07612g, CAGL0M07678g, CAGL0M07685r, CAGL0M07687r, CAGL0M07689r, CAGL0M07691r, CAGL0M07693r, CAGL0M07695r, CAGL0M07697r, CAGL0M07700g,
CAGL0M07744g, CAGL0M07766g, CAGL0M07832g, CAGL0M07854g, CAGL0M07942g, CAGL0M07986g, CAGL0M08008g, CAGL0M08074g, CAGL0M08096g, CAGL0M08206g, CAGL0M08228g, CAGL0M08294g, CAGL0M08382g, CAGL0M08448g, CAGL0M08536g, CAGL0M08552g, CAGL0M08558g, CAGL0M08580g, CAGL0M08646g, CAGL0M08668g, CAGL0M08712g, CAGL0M08734g, CAGL0M08932g, CAGL0M08954g, CAGL0M09064g,
CAGL0M09086g, CAGL0M09108g, CAGL0M09130g, CAGL0M09185g, CAGL0M09229g, CAGL0M09273g, CAGL0M09295g, CAGL0M09317g, CAGL0M09339g, CAGL0M09383g, CAGL0M09449g, CAGL0M09493g, CAGL0M09537g, CAGL0M09614g, CAGL0M09636g, CAGL0M09669g, CAGL0M09713g, CAGL0M09801g, CAGL0M09845g, CAGL0M09867g, CAGL0M09889g, CAGL0M09933g, CAGL0M09955g, CAGL0M10021g, CAGL0M10043g,
CAGL0M10065g, CAGL0M10109g, CAGL0M10175g, CAGL0M10235g, CAGL0M10238r, CAGL0M10263g, CAGL0M10307g, CAGL0M10351g, CAGL0M10395g, CAGL0M10417g, CAGL0M10483g, CAGL0M10505g, CAGL0M10527g, CAGL0M10593g, CAGL0M10637g, CAGL0M10659g, CAGL0M10681g, CAGL0M10703g, CAGL0M10747g, CAGL0M10769g, CAGL0M10978g, CAGL0M11000g, CAGL0M11044g, CAGL0M11066g, CAGL0M11088g,
CAGL0M11110g, CAGL0M11154g, CAGL0M11176g, CAGL0M11236g, CAGL0M11242g, CAGL0M11308g, CAGL0M11330g, CAGL0M11352g, CAGL0M11374g, CAGL0M11418g, CAGL0M11462g, CAGL0M11528g, CAGL0M11572g, CAGL0M11605r, CAGL0M11616g, CAGL0M11638g, CAGL0M11652r, CAGL0M11660g, CAGL0M11726g, CAGL0M11770g, CAGL0M11792g, CAGL0M11858g, CAGL0M11880g, CAGL0M11902g, CAGL0M11946g,
CAGL0M11990g, CAGL0M12001g, CAGL0M12012g, CAGL0M12056g, CAGL0M12100g, CAGL0M12122g, CAGL0M12144g, CAGL0M12166g, CAGL0M12210g, CAGL0M12232g, CAGL0M12254g, CAGL0M12364g, CAGL0M12386g, CAGL0M12452g, CAGL0M12474g, CAGL0M12551g, CAGL0M12573g, CAGL0M12639g, CAGL0M12683g, CAGL0M12727g, CAGL0M12749g, CAGL0M12771g, CAGL0M12793g, CAGL0M12837g, CAGL0M12925g,
CAGL0M12969g, CAGL0M13013g, CAGL0M13035g, CAGL0M13057g, CAGL0M13101g, CAGL0M13123g, CAGL0M13211g, CAGL0M13266g, CAGL0M13321g, CAGL0M13365g, CAGL0M13387g, CAGL0M13453g, CAGL0M13475g, CAGL0M13497g, CAGL0M13519g, CAGL0M13629g, CAGL0M13673g, CAGL0M13695g, CAGL0M13761g, CAGL0M13893g, CAGL0M13915g, CAGL0M13959g, CAGL0M14025g, CAGL0M14047g, CAGL0M14091g,
CCC1, CDC21, CDC34, CDC53, CHS5, CIN5, CIR1, COG6, COX6, CRN1, CSE4, CTF13, CTF19, CWH43, CWP1.1, CWP1.2, CYC8, CYS3, CYS4, CYT1, DBP3, DEP1, DIG1, DLD1, DOG2,
DOS1, DUR1,2, DUR3, ECM4, EFB1, EFG2, EFT2, EGD2, EGT2, EMG1, EMI1, ENO1, EPA10, EPA12, EPA13, EPA15, EPA16, EPA19, EPA2, EPA20, EPA21, EPA22, EPA8, EPA9, ERG10,
ERG2, ERG20, ERG27, ERG28, ERG8, ERV29, EUG1, FAA1, FCY1, FES1, FIS1, FLC2, FLO8, FMP29, FPR3, FPR4, FRDS1, FRS1, GAS3, GAS4, GCY1, GET2, GET3, GIN3, GLM4,
GLM5, GLM6, GPM1, GPR1, GRE2(A), GRE3, GRX4, GRX7, GVP36, GWT1, HBN1, HEM15, HFD1, HHF1, HHF2, HHF3, HIR3, HIS4, HMT1, HPT1, HSP10, HSP12, HSP31, HSP78, HTB1,
HYM1, IDP2, ILV5, IME1, IMH1, INN1, IPI3, IRC15, IRC5, ISW1, ISW2, ITS1, ITS2, KES1, LAS21, LDB17, LSP1, MCM16, MCX1, MDE1, MDM10, MEC3, MED2, MEP2, MET30,
MET4, MET8, MIF2, MIG1, MKS1, MLS1, MMM1, MRI1, MRP10, MSN5, MTD1, MYO3, NAS6, NCP1, NDC10, NFU1, NOP8, NUC1, NUD1, NUF2, NUT1, OAZ1, OPI3, OSH2, OYE2,
PAN1, PDC5, PDI1, PDR16, PET117, PEX17, PEX21B, PEX23B, PEX24, PGK1, PHM1, PHM3, PHM8, PHO23, PHO8, PHO86, PHO88, PIR1, PIR2, PIR3, PIR4, PIR5, PMT2, PMU1, PMU2,
POM152, POP2, PRO1, PRO3, PRT1, PSE1, PST1, PST3, PUB1, PUP1, PWP1, PWP3, PWP4, PWP5, PWP6, PYK1, RAP1, RBX1, RDN18-1, RDN18-1.2, RDN18-1.3, RDN18-1.4, RDN18-1.5, RDN18-1.6, RDN18-1.7,
RDN18-1.8, RDN25-1, RDN25-1.2, RDN25-1.3, RDN25-1.4, RDN25-1.5, RDN25-1.6, RDN25-1.7, RDN25-1.8, RDN5-1, RDN5-1.2, RDN5-1.3, RDN5-1.4, RDN5-1.5, RDN5-1.6, RDN5-1.7, RDN5-1.8, RDN58-1, RDN58-1.2, RDN58-1.3, RDN58-1.4, RDN58-1.5, RDN58-1.6, RDN58-1.7, RDN58-1.8,
REH1, RER1, RFM1, RFS1, RHR2, RIM4, RIP1, RIX1, RLM1, RME1, ROA1, RPH1, RPM2, RTF1, RTG1, RTG2, RTG3, SAH1, SAM1, SAM2, SCM4, SCP120, SDA1, SDH2, SDH4,
SDT1, SEC14, SET5, SHB17, SHE9, SHO1, SLA2, SLG1, SNF5, SPO72, SPP1, SPT20, SPT3, SPT7, SRO7, SRP40, SSA1, SSB1, SSB2, SSD1, SSE1, SST2, STT4, SUE1, SUI2,
SUM1, SWD1, SWI4, SWI5, SWM1, SWR1, SYN8, TIF1, TIF3, TIM54, TKL1, TMN2, TPD3, TRX3, TUP1, UGP1, URA5, URE2, UTR4, VPS30, VPS38, YCP4, ZPR1
